Set: cytoskeleton (GO:0005856)
Species: Caenorhabditis elegans
Database: WormEnrichr library Coexpression Predicted GO Cellular Component 2018
Set type: genes predicted for the term from their co-expression with genes already linked to it

Genes (141):
abts-3, acr-8, act-4, alg-1, alp-1, apa-2, apl-1, asd-2, atf-2, atf-4, B0198.3, bam-2, bar-1, best-3, blmp-1, camt-1, ccch-1, cdk-14, ceh-18, che-2, che-3, cpn-3, ctbp-1, D2092.4, daf-19,
deb-1, dnj-24, dre-1, dyc-1, eff-1, egl-13, egl-15, egl-30, egl-44, elp-1, elt-3, exc-5, exc-7, F11E6.8, F26E4.3, F44A2.5, F47G4.4, F54D1.6, feh-1, fos-1, frm-2, ftt-2, gar-3, gid-2, hda-4,
hif-1, his-71, hlb-1, hlh-30, jac-1, jmjd-3.1, jnk-1, K02G10.5, kgb-1, kin-2, kin-29, kin-36, klc-2, klp-3, klp-4, lad-2, ldb-1, lev-10, lgc-39, lim-9, lin-1, lin-14, lin-18, mab-31, mca-2,
mdl-1, mpz-1, mrp-1, myo-3, nab-1, ndx-1, nhr-3, nhx-5, nlg-1, nsy-4, pan-1, pat-4, peb-1, pef-1, plx-2, pmk-3, pry-1, ptp-1, rfip-1, rhgf-2, rig-3, rig-6, rpl-11.2, rpm-1, sad-1,
saeg-1, sdpn-1, sem-4, sma-5, sma-6, sma-9, smp-1, sup-12, sup-37, svh-5, syd-9, syg-1, tag-343, tax-6, trak-1, tsp-11, tsp-14, ttx-1, twf-2, twk-31, unc-1, unc-115, unc-18, unc-3, unc-49,
unc-64, unc-68, unc-73, unc-82, unc-86, unc-95, unc-96, unc-98, vab-3, vhp-1, wrk-1, Y43E12A.2, zag-1, ZC190.4, zfh-2, zyx-1
